Disease: delayed sleep phase syndrome
Species: Rattus norvegicus
Database: Alliance of Genome Resources disease annotations
Description: A sleep disorder characterized by an extreme evening preference, sleep-onset insomnia, and difficulty in awakening at the desired time.
Identifier: DOID:0111141
Synonyms: DSPD
Parent terms: is a advanced sleep phase syndrome
Evidence codes: IEA electronic annotation

Associated genes (1):
- Cry1 (cryptochrome circadian regulator 1): implicated via orthology, IEA based on CRY1 (Hsa)
